Organism: Rattus norvegicus
Source: Alliance of Genome Resources disease annotations
Evidence codes: IEA electronic annotation

Associated genes (1):
- Sema4a (semaphorin 4A): implicated via orthology, IEA based on SEMA4A (Hsa)

Disease: cone-rod dystrophy 10
A cone-rod dystrophy that has material basis in compound heterozygous mutation in the SEMA4A gene on chromosome 1q22.
Identifier: DOID:0111017
Synonyms: CORD10
Parent terms: is a cone-rod dystrophy; is a retinitis pigmentosa
